Organism: Drosophila melanogaster
Source: FlyEnrichr library GO Biological Process GeneRIF
Set type: genes linked to the term through PubMed papers that mention both

Genes (14):
- 192347
- Acsl (Acyl-CoA synthetase long-chain)
- bchs (blue cheese)
- fh (frataxin)
- Gal (beta galactosidase)
- Gba1a (Glucocerebrosidase 1a)
- Gba1b (Glucocerebrosidase 1b)
- htl (heartless)
- InR (Insulin-like receptor)
- Mef2 (Myocyte enhancer factor 2)
- Pdk1 (Phosphoinositide-dependent kinase 1)
- Sap-r (Saposin-related)
- Sirt2 (Sirtuin 2)
- Spl (Splayed)

Set: sphingolipid metabolic process (GO:0006665)
